# PMC10243915-uxad037 Suppl Supplementary Table S1B-Table s3b.pdf-430-ZBTB32 ZBTB32

Organism: Homo sapiens
Source: Enrichr library Rummagene transcription factors
Set type: gene sets mined from supplementary tables of open-access papers
Resource: https://rummagene.com/

Genes (28):
B4GALT5 BCO2 BPIFB2 CEP131 DMRT3 DSC2 EFEMP2 ETNPPL FLVCR1 FOXD1 GHRHR INO80C KCNH7 KHDRBS2 LEPR MYF6 NARS1 NIPAL4 OR51E1 PPP2R3B PRR9 PSPN RGS7 RTL9 RXFP1
SSTR1 TCERG1L VCAM1

Study: PMC10243915
